Organism: Caenorhabditis elegans
Source: WormEnrichr library GO Biological Process AutoRIF Predicted zscore
Set type: genes predicted for the term from their co-expression with genes already linked to it

Genes (200):
aat-3, afd-1, alg-2, arrd-4, B0228.6, baz-2, bed-2, bet-1, bet-2, C05D9.7, C06B8.7, C08F1.11, C16H3.3, C52B9.8, cam-1, cbp-1, cdc-14, cdc-25.2, cdh-3, cdh-4, ced-11, ceh-20, ceh-27, ceh-44, ceh-58,
ceh-6, cfz-2, chd-3, chd-7, citk-1, cls-3, cnt-2, coh-1, crb-1, csk-1, daf-1, daf-19, daf-3, ddr-1, ddr-2, dex-1, dgn-1, din-1, dip-2, dlg-1, dpy-21, dpy-22, dpy-27, dpy-28, ebax-1,
efn-4, egl-27, egl-30, egl-46, elks-1, emb-5, epc-1, eya-1, F07C6.4, F12F6.1, F14B4.1, F20C5.6, F31A3.5, F33E2.5, F46H5.4, F47G4.4, F52G3.1, F53B3.5, fbxc-40, flcn-1, fmi-1, fmil-1, gei-4, gei-8, gex-2,
gogo-1, grdn-1, grk-1, hbl-1, hmp-1, hmr-1, hpk-1, hrpr-1, hst-3.2, ifa-3, igcm-2, igcm-3, igcm-4, inx-3, jac-1, jmjd-2, K01A2.3, K09F5.6, K10C3.4, kal-1, lat-1, ldb-1, let-418, let-526, let-711,
lgl-1, lin-59, lin-66, lrch-1, lron-11, mab-20, madd-2, magi-1, mbk-2, mec-8, mel-11, mep-1, mig-10, mig-38, miz-1, mrck-1, mtm-3, myrf-2, nab-1, ncam-1, ncx-3, nlr-1, nsy-1, osg-1, pbrm-1,
pha-4, pis-1, pkn-1, plx-2, pop-1, pqe-1, pqn-15, pqn-41, pqn-65, pqn-80, pqn-87, ptp-3, R02D5.1, R04E5.8, rga-2, rho-1, rin-1, sam-10, sax-3, sax-7, scd-1, scpl-3, sdn-1, set-16, set-19,
skr-21, snrp-200, snx-27, sor-1, spat-3, spc-1, src-1, ssl-1, sto-1, sup-17, sup-26, sup-37, sur-2, swsn-1, swsn-4, swsn-7, syd-2, syd-9, syg-1, syg-2, T04F8.9, T09B4.5, T26C12.3, tam-1, tbx-2,
ten-1, tol-1, top-2, tres-1, tsct-2, ttx-1, unc-34, unc-40, unc-70, unc-71, unc-84, vab-1, vab-15, vab-3, W03G11.4, W04A8.4, wnk-1, Y39G10AR.11, Y49A10A.2, Y50D7A.8, zag-1, zfp-1, ZK287.1, ZK512.1, ztf-6

Set: regulation of asymmetric cell division (GO:0009786)
